Organism: Xenopus tropicalis
Source: Alliance of Genome Resources disease annotations
Evidence codes: IEA electronic annotation

Associated genes (1):
- plk4 (polo like kinase 4): implicated via orthology, IEA based on PLK4 (Hsa)

Disease: microcephaly and chorioretinopathy 2
A syndrome that is characterized by delayed psychomotor development, visual impairment, and short stature and has material basis in homozygous mutation in the PLK4 gene.
Identifier: DOID:0080106
Synonyms: MCCRP2; Microcephaly and Chorioretinopathy, Autosomal Recessive, 2
Parent terms: is a autosomal recessive disease; is a Microcephaly and Chorioretinopathy
